hyperthyroxinemia
Xenopus tropicalis, Alliance of Genome Resources disease annotations

A thyroid gland disease that is characterized by elevated thyroxine levels in the blood.

Identifier: DOID:2855
Synonyms: hyperthyroxinemias
Parent terms: is a thyroid gland disease
Child terms with annotated genes: dystransthyretinemic hyperthyroxinemia (1); thyroid hormone resistance syndrome (3)
Evidence codes: IEA electronic annotation

Associated genes (1):
- alb (albumin): implicated via orthology, IEA based on ALB (Hsa) | marker via orthology, IEA based on ALB (Hsa)

Further genes annotated to more specific terms (4):
- ncoa1 (nuclear receptor coactivator 1)
- thra (thyroid hormone receptor alpha)
- thrb (thyroid hormone receptor, beta)
- ttr (transthyretin)
